Organism: Gallus gallus
Source: Gene Ontology annotations
Aspect: biological process
Evidence codes: IDA direct assay; IEA electronic annotation; IMP mutant phenotype; ISA sequence alignment; ISS sequence or structural similarity

Genes annotated directly (8):
- CYP2C23a (cytochrome P450, family 2, subfamily C, polypeptide 23a): involved in, IDA (has input phenobarbital; occurs in liver; occurs in hepatocyte; has input Glutethimide; occurs in liver) PMID:11518807
- TGFB2 (transforming growth factor beta 2): involved in, ISA PMID:10401723
- ATP2A2 (ATPase sarcoplasmic/endoplasmic reticulum Ca2+ transporting 2): involved in, IMP PMID:11341768
- EXFABP (extracellular fatty acid-binding protein): involved in, IMP PMID:12479589; IMP PMID:10777107
- STK11 (serine/threonine kinase 11): involved in, IDA (has participant phenobarbital; has participant metyrapone) PMID:17213310
- TF (transferrin (ovotransferrin)): involved in, IMP PMID:10777107
- LCK (LCK proto-oncogene, Src family tyrosine kinase): involved in, IEA; ISS
- TGFBR2 (transforming growth factor beta receptor 2): involved in, ISA PMID:8167376

Genes annotated directly: involved in, IEA (27):
- FBN1 (fibrillin 1)
- CD38 (CD38 molecule)
- AHR1A (aryl hydrocarbon receptor 1 alpha)
- SFRP2 (secreted frizzled related protein 2)
- CTNNB1 (catenin beta 1)
- UBE2B (ubiquitin conjugating enzyme E2 B)
- AHRR (aryl-hydrocarbon receptor repressor)
- VAV3 (vav 3 guanine nucleotide exchange factor)
- GCLM (glutamate-cysteine ligase modifier subunit)
- THBS1 (thrombospondin 1)
- GATA6 (GATA binding protein 6)
- AHR2 (aryl hydrocarbon receptor 2)
- NFKBIZ (NFKB inhibitor zeta)
- WNK4 (WNK lysine deficient protein kinase 4)
- MYC (v-myc avian myelocytomatosis viral oncogene homolog)
- GATA4 (GATA binding protein 4)
- ADAM17 (ADAM metallopeptidase domain 17)
- GPR52 (G protein-coupled receptor 52)
- KCNJ11 (potassium inwardly rectifying channel subfamily J member 11)
- SFRP1 (secreted frizzled related protein 1)
- AHR1B (aryl hydrocarbon receptor 1 beta)
- PAPD7 (poly(A) RNA polymerase D7, non-canonical)
- NFATC2 (nuclear factor of activated T-cells 2)
- TOP1 (DNA topoisomerase I)
- FZD1 (frizzled class receptor 1)
- PRICKLE1 (prickle planar cell polarity protein 1)
- NCKAP1L (NCK associated protein 1 like)

Further genes annotated to more specific terms (68):
- CYP2R1 (cytochrome P450 family 2 subfamily R member 1)
- LOC100859645 (glutathione S-transferase-like)
- KCNQ1 (potassium voltage-gated channel subfamily Q member 1)
- GSTA3 (glutathione S-transferase alpha 3)
- CYP2U1 (cytochrome P450 family 2 subfamily U member 1)
- CRHBP (corticotropin releasing hormone binding protein)
- PRKCE (protein kinase C epsilon)
- GSTA4 (glutathione S-transferase alpha 4)
- GSTA2 (glutathione S-transferase alpha 2)
- CYP2W1 (cytochrome P450 family 2 subfamily W member 1)
- TAS2R40 (taste 2 receptor member 40)
- LOC396380 (glutathione transferase)
- GSTO2 (glutathione S-transferase omega 2)
- CYP2AB3 (cytochrome P450, family 2, subfamily AB, polypeptide 3)
- CYP2W2 (cytochrome P450, family 2, subfamily W, polypeptide 2)
- CYP2J19 (cytochrome P450, family 2, subfamily J, polypeptide 19)
- GPLD1 (glycosylphosphatidylinositol specific phospholipase D1)
- TAS2R7 (taste receptor, type 2, member 7)
- CYP1A1 (cytochrome P450, family 1, subfamily A, polypeptide 1)
- CYP2AC7 (cytochrome P450, family 2, subfamily AC, polypeptide 7)
- GAS6 (growth arrest specific 6)
- BPHL (biphenyl hydrolase like)
- ABHD10 (abhydrolase domain containing 10)
- CYP1A2 (cytochrome P450, family 1, subfamily A, polypeptide 2)
- CYP2C23b (cytochrome P450 family 2 subfamily C member 23b)
- UPP2 (uridine phosphorylase 2)
- FBP1 (fructose-bisphosphatase 1)
- CYP2AC2 (cytochrome P450, family 2, subfamily AC, polypeptide 2)
- CYP46A1 (cytochrome P450 family 46 subfamily A member 1)
- CYP2C18L (cytochrome P450 2C18 like)
- CYP2J23 (cytochrome P450, family 2, subfamily J, polypeptide 23)
- CERS1 (ceramide synthase 1)
- CYP2AC1 (cytochrome P450, family 2, subfamily AC, polypeptide 1)
- FMO4 (flavin containing monooxygenase 4)
- AADAC (arylacetamide deacetylase)
- CBR3 (carbonyl reductase 3)
- CYP2AB2 (cytochrome P450, family 2, subfamily AB, polypeptide 2)
- KCNH2 (potassium voltage-gated channel subfamily H member 2)
- LOC395611 (glutathione S-transferase class-alpha)
- N6AMT1 (N-6 adenine-specific DNA methyltransferase 1 (putative))
- AS3MT (arsenite methyltransferase)
- NUDT15 (nudix hydrolase 15)
- PPM1F (protein phosphatase, Mg2+/Mn2+ dependent 1F)
- KCNE2 (potassium voltage-gated channel subfamily E regulatory subunit 2)
- ALDH2 (aldehyde dehydrogenase 2 family member)
- AOX1 (aldehyde oxidase 1)
- PPM1E (protein phosphatase, Mg2+/Mn2+ dependent 1E)
- CYP1C1 (cytochrome P450 family 1 subfamily C polypeptide 1)
- DPYD (dihydropyrimidine dehydrogenase)
- CYP2AB5 (cytochrome P450, family 2, subfamily AB, polypeptide 5)
- RBM22 (RNA binding motif protein 22)
- CYP2AB4 (cytochrome P450, family 2, subfamily AB, polypeptide 4)
- ANKRD1 (ankyrin repeat domain 1)
- CYP2C18 (cytochrome P450 family 2 subfamily C member 18)
- CYP2AB1 (cytochrome P450, family 2, subfamily AB, polypeptide 1)
- CYP26A1 (cytochrome P450 family 26 subfamily A member 1)
- CYP17A1 (cytochrome P450 family 17 subfamily A member 1)
- GSTM2 (glutathione S-transferase mu 2 (muscle))
- A0A8V1ACL2
- ABCB11 (ATP binding cassette subfamily B member 11)
- NKX3-1 (NK3 homeobox 1)
- ACAA1 (acetyl-CoA acyltransferase 1)
- A0A8V1A6M7
- CYP1B1 (cytochrome P450 family 1 subfamily B member 1)
- LOC107050492 (glutathione S-transferase 2-like)
- CYP26B1 (cytochrome P450 family 26 subfamily B member 1)
- ACER2 (alkaline ceramidase 2)
- LOC121106452 (cytochrome P450 2J2-like)

GO term: response to xenobiotic stimulus
Any process that results in a change in state or activity of a cell or an organism (in terms of movement, secretion, enzyme production, gene expression, etc.) as a result of a stimulus from a xenobiotic, a compound foreign to the organism exposed to it. It may be synthesized by another organism (like ampicilin) or it can be a synthetic chemical.
Identifier: GO:0009410
Parent terms: is a response to chemical
Child terms with annotated genes: cellular response to xenobiotic stimulus (75)
